Guanosine monophosphate reductase family (GMPR)
Homo sapiens, HGNC gene groups

Guanosine monophosphate reductase catalyzes the irreversible NADPH-dependent deamination of GMP to IMP. The two human genes encoding guanosine monophosphate reductase share 79% amino acid sequence identity. References: PMID:12009299.

Identifier: HGNC group 3455
Parent terms: subgroup of IMPDH/GMPR family

Members (2):
- GMPR2 (guanosine monophosphate reductase 2)
- GMPR (guanosine monophosphate reductase)
